# ligand-gated monoatomic ion channel activity involved in regulation of presynaptic membrane potential

Organism: Bos taurus
Source: Gene Ontology annotations
Aspect: molecular function
Evidence codes: IEA electronic annotation

Any ligand-gated ion channel activity, occurring in the presynaptic membrane, that is involved in regulation of presynaptic membrane potential.

Genes annotated directly: enables, IEA (11):
GRIN2B GRIK4 GLRA1 GRIK3 HTR3A GRIN3B GABRB1 GRIK5 GRIA3 GRIA4 GRIA1

Identifier: GO:0099507
Synonyms: ligand gated ion channel activity involved in regulation of presynaptic membrane potential; ligand-dependent ion channel activity involved in regulation of pre-synaptic membrane potential; ligand-dependent ion channel activity involved in regulation of presynaptic membrane potential; ligand-gated ion channel activity involved in regulation of pre-synaptic membrane potential
Parent terms: is a ligand-gated monoatomic ion channel activity
